tyrosine 3-monooxygenase activity (GO:0004511)
Homo sapiens, miEAA, GO Annotations indirect mature

microRNAs (1):
- hsa-miR-1-3p
